GO term: lipopolysaccharide catabolic process
Species: Sus scrofa
Database: Gene Ontology annotations
Description: The chemical reactions and pathways resulting in the breakdown of lipopolysaccharides, any of a group of related, structurally complex components of the outer membrane of Gram-negative bacteria.
Identifier: GO:0009104
Synonyms: lipopolysaccharide breakdown; lipopolysaccharide catabolism; lipopolysaccharide degradation; LPS catabolic process
Parent terms: is a lipopolysaccharide metabolic process; is a macromolecule catabolic process; is a lipid catabolic process; is a carbohydrate derivative catabolic process
Aspect: biological process
Evidence codes: IBA biological aspect of ancestor; IEA electronic annotation

Genes annotated directly (1):
- MATCAP2 (microtubule associated tyrosine carboxypeptidase 2): involved in, IBA; IEA
